Organism: Homo sapiens
Source: Enrichr library BioPlex 2017
Set type: proteins that physically interact with the named protein or belong to its complex
Resource: http://bioplex.hms.harvard.edu/

Genes (57):
ARHGEF18, BIRC2, BLZF1, CCDC112, CCDC121, CCDC77, CCDC93, CCHCR1, CD320, CEP120, CEP131, CEP78, CEP95, CFAP263, CISD2, HDAC5, HGS, IFT81, IKBKG, IQCB1, LOC100507290, MAP4K4, MAP7D1, MKI67, NBR1,
ODF2, PLK1, POLRMT, POM121, PRC1, RBCK1, RNF114, RNF166, RNF31, SDCBP, SHARPIN, SKI, SLTM, SPATS2, SPATS2L, SPC25, TAOK2, TBC1D31, TCHP, THAP3, TIGD5, TNFRSF10B, TNIK, TRAF1, TRAF2,
TRAF3, TRIM4, UBB, VAPA, ZC3H3, ZNF724, ZWINT

Set: LTBR
